Disease: Wiskott-Aldrich syndrome
Species: Drosophila melanogaster
Database: Alliance of Genome Resources disease annotations
Description: A syndrome that is characterized by abnormal immune system function and a reduced ability to form blood clots resulting from a decrease in the number and size of blood cell fragments involved in clotting (microthrombocytopenia).
Identifier: DOID:9169
Synonyms: Aldrich syndrome; eczema-thrombocytopenia-immunodeficiency syndrome; eczema-thrombocytopenia-immunodeficiency syndromes; IMD2; immunodeficiency 2; WAS
Parent terms: is a X-linked recessive disease; is a hemorrhagic disease; is a lymphopenia; is a Inherited Blood Coagulation Disease
Evidence codes: IEA electronic annotation

Associated genes (4):
- FoxP (Forkhead box P): implicated via orthology, IEA based on Foxp3 (Mmu)
- SWIP (Strumpellin and WASH-interacting protein): implicated via orthology, IEA based on Washc4 (Mmu)
- Vrp1 (Verprolin 1): implicated via orthology, IEA based on WIPF1 (Hsa)
- WASp (WASp): implicated via orthology, IEA based on LAS17 (Sce), WAS (Hsa), Was (Mmu), wasb (Dre)
